# ZBTB46 (zinc finger and BTB domain containing 46)

Organism: Homo sapiens
Source: TransmiR v3, ChIP-seq

Level 1: binding at a predicted promoter (2):
hsa-mir-12136, hsa-mir-4485
